Organism: Rattus norvegicus
Source: Rat Genome Database disease ontology annotations
Evidence codes: ISO sequence orthology

Genes annotated directly (1):
- Slc11a2 (solute carrier family 11 member 2): ISO from OMIM; ISO from ClinVar PMID:25741868

Disease: Hypochromic Microcytic Anemia with Iron Overload 1
Identifier: DOID:9005215
Synonyms: AHMIO1; ANEMIA, HYPOCHROMIC MICROCYTIC, WITH IRON OVERLOAD 1; SLC11A2-RELATED CONDITION
Parent terms: is a sideroblastic anemia; is a Hypochromic Microcytic Anemia with Iron Overload
